# negative regulation of calcium-mediated signaling

Organism: Saccharomyces cerevisiae S288C
Source: Gene Ontology annotations
Aspect: biological process
Evidence codes: IGI genetic interaction

Any process that stops, prevents, or reduces the frequency, rate or extent of calcium-mediated signaling.

Genes annotated directly (2):
- PHO80 (Pho80p): involved in, IGI with CRZ1 PMID:16455487
- PHO85 (cyclin-dependent serine/threonine-protein kinase PHO85): involved in, IGI with CRZ1 PMID:16455487

Identifier: GO:0050849
Synonyms: down regulation of calcium-mediated signaling; down-regulation of calcium-mediated signaling; downregulation of calcium-mediated signaling; negative regulation of calcium-mediated signalling
Parent terms: is a regulation of calcium-mediated signaling; is a negative regulation of intracellular signal transduction
Regulates: negatively regulates calcium-mediated signaling
